PMC5391049 F1
Homo sapiens, Enrichr library PFOCR Pathways 2023

Study: PMC5391049
Set type: genes read from a pathway figure of a published paper
Resource: https://pfocr.wikipathways.org/

Genes (13):
APC AXIN2 FZD7 GSK3B LGR4 LGR5 LGR6 MYC PORCN RNF43 TNKS TNKS2 WLS
